# chorion development

Organism: Homo sapiens
Source: miEAA, miRPathDB GO Biological process mature

microRNAs (9):
hsa-let-7a-3p, hsa-let-7b-3p, hsa-let-7f-1-3p, hsa-miR-148a-3p, hsa-miR-300, hsa-miR-3152-3p, hsa-miR-381-3p, hsa-miR-4666a-3p, hsa-miR-98-3p
